Organism: Homo sapiens
Source: GenCC gene-disease validity submissions

Genes (25):
- ADA2 (adenosine deaminase 2): supportive (autosomal dominant, Orphanet) PMID:30503522
- GATA1 (GATA binding protein 1): supportive (autosomal dominant, Orphanet) PMID:22706301 PMID:24952648; strong (x-linked, PanelApp Australia) PMID:36029112
- HEATR3 (HEAT repeat containing 3): strong (autosomal recessive, PanelApp Australia) PMID:35213692; supportive (autosomal dominant, Orphanet) PMID:35213692
- RPL11 (ribosomal protein L11): supportive (autosomal dominant, Orphanet) PMID:20301769
- RPL15 (ribosomal protein L15): supportive (autosomal dominant, Orphanet) PMID:20301769 PMID:23812780
- RPL18 (ribosomal protein L18): supportive (autosomal dominant, Orphanet) PMID:28280134
- RPL26 (ribosomal protein L26): supportive (autosomal dominant, Orphanet) PMID:20301769 PMID:22431104
- RPL31 (ribosomal protein L31): moderate (autosomal dominant, PanelApp Australia) PMID:25042156 PMID:25424902
- RPL35 (ribosomal protein L35): supportive (autosomal dominant, Orphanet) PMID:28280134
- RPL35A (ribosomal protein L35a): supportive (autosomal dominant, Orphanet) PMID:20301769
- RPL5 (ribosomal protein L5): supportive (autosomal dominant, Orphanet) PMID:20301769
- RPL8 (ribosomal protein L8): limited (autosomal dominant, Ambry Genetics); moderate (autosomal dominant, PanelApp Australia) PMID:25424902 PMID:34961992; supportive (autosomal dominant, Orphanet) PMID:34961992
- RPL9 (ribosomal protein L9): moderate (autosomal dominant, PanelApp Australia) PMID:20116044 PMID:29114930; supportive (autosomal dominant, Orphanet) PMID:31799629
- RPS10 (ribosomal protein S10): definitive (unknown, ClinGen); supportive (autosomal dominant, Orphanet) PMID:20301769
- RPS15 (ribosomal protein S15): limited (autosomal dominant, PanelApp Australia) PMID:19061985
- RPS15A (ribosomal protein S15a): supportive (autosomal dominant, Orphanet) PMID:27909223
- RPS17 (ribosomal protein S17): supportive (autosomal dominant, Orphanet) PMID:20301769
- RPS19 (ribosomal protein S19): definitive (autosomal dominant, ClinGen) PMID:9988267 PMID:10590074; supportive (autosomal dominant, Orphanet) PMID:20301769
- RPS20 (ribosomal protein S20): limited (autosomal dominant, Ambry Genetics); supportive (autosomal dominant, Orphanet) PMID:32790018; moderate (autosomal dominant, PanelApp Australia) PMID:32790018
- RPS24 (ribosomal protein S24): definitive (unknown, ClinGen); supportive (autosomal dominant, Orphanet) PMID:20301769
- RPS26 (ribosomal protein S26): supportive (autosomal dominant, Orphanet) PMID:20301769
- RPS28 (ribosomal protein S28): supportive (autosomal dominant, Orphanet) PMID:24942156
- RPS29 (ribosomal protein S29): supportive (autosomal dominant, Orphanet) PMID:24829207
- RPS7 (ribosomal protein S7): supportive (autosomal dominant, Orphanet) PMID:20301769
- TSR2 (TSR2 ribosome maturation factor): supportive (autosomal dominant, Orphanet) PMID:24942156

Disease: Diamond-Blackfan anemia
Identifier: MONDO:0015253
